# fixed

Organism: Homo sapiens
Source: Harmonizome dataset GeneRIF Biological Term Annotations
Set type: biological term
Association: gene-biological term associations from literature-supported statements describing functions of genes
Measurement: association by literature curation

Genes (37):
CAPN1 CAPN2 CFTR CXCL8 DLL1 EDNRA EGFR ERG F2 GSTCD HCRT HSPD1 IFNG IL10 IL1B IL4 INTS12 JUN KCNB1 KCNMA1 KCNS3 MASP1 MBL2 NOTCH1 PDCD1
PON1 PROS1 PRPF18 SLC45A2 SLC4A1 SPINK7 SRC TLR7 TMPRSS2 TNFRSF1B UGT2B7 VKORC1
